EGI-1
Homo sapiens, Harmonizome dataset GDSC Cell Line Gene Expression Profiles

Set type: cell line
Association: gene-cell line associations by differential expression of gene across cell lines
Measurement: gene expression by microarray

High expression (74):
GLP1R, ELOVL6, GNE, PRP4K, CDC25C, KCNA10, COASY, MAP2K7, SAV1, SPTLC2, RBMS2, HEXIM1, LASP1, FLII, PCYT2, KRT81, HOXB7, CAPN1, NPFFR1, APOBEC3G, TMUB2, KRT20, APOBEC3C, CHST4, EPHA2,
CDC6, PADI1, PLEKHM1, NAP1L4, APOC3, PSCA, TNFRSF21, HMGA1, HS3ST1, HMGCS1, APOBEC3B, TLX3, NR1H3, CD1B, ADAM8, LLGL2, CPB1, TACC3, KRT8P12, ELF5, PLAAT3, HCG4B, SLC15A1, SH2D3A, IL22,
HNRNPUL2, FDFT1, HOXB6, H3-4, NCAPD2, MYO6, GALR2, FOXJ1, AGFG2, GRIP1, EZR, PRRG4, CD2AP, ANKRD1, EHF, LEP, ACOT11, B3GNT3, SNCG, LDLR, CHRNG, SLC16A5, AP2B1, SLC75A1

Low expression (103):
- SNX2 (sorting nexin 2)
- LONP2 (lon peptidase 2, peroxisomal)
- REV3L (REV3 like, DNA directed polymerase zeta catalytic subunit)
- CNPY2 (canopy FGF signaling regulator 2)
- INTS12 (integrator complex subunit 12)
- RAB11B (RAB11B, member RAS oncogene family)
- AR (androgen receptor)
- GSTCD (glutathione S-transferase C-terminal domain containing)
- PLP1 (proteolipid protein 1)
- NIPSNAP3B (nipsnap homolog 3B)
- CILK1 (ciliogenesis associated kinase 1)
- EIF2B1 (eukaryotic translation initiation factor 2B subunit alpha)
- UBA6 (ubiquitin like modifier activating enzyme 6)
- KCNAB2 (potassium voltage-gated channel subfamily A regulatory beta subunit 2)
- ANAPC13 (anaphase promoting complex subunit 13)
- OR2H2 (olfactory receptor family 2 subfamily H member 2)
- TMEM39A (transmembrane protein 39A)
- SLCO5A1 (solute carrier organic anion transporter family member 5A1)
- PDE1C (phosphodiesterase 1C)
- PRAF2 (PRA1 domain family member 2)
- CTSK (cathepsin K)
- ADORA2A (adenosine A2a receptor)
- ZNF106 (zinc finger protein 106)
- YOD1 (YOD1 deubiquitinase)
- BBS10 (Bardet-Biedl syndrome 10)
- GARS1 (glycyl-tRNA synthetase 1)
- CARTPT (CART prepropeptide)
- FBXO22 (F-box protein 22)
- ATG16L1 (autophagy related 16 like 1)
- AVIL (advillin)
- LRRN2 (leucine rich repeat neuronal 2)
- NR2E3 (nuclear receptor subfamily 2 group E member 3)
- OXNAD1 (oxidoreductase NAD binding domain containing 1)
- COXFA4 (cytochrome c oxidase associated subunit FA4)
- XIST (X inactive specific transcript)
- POLR1F (RNA polymerase I subunit F)
- UBA5 (ubiquitin like modifier activating enzyme 5)
- AIFM1 (apoptosis inducing factor mitochondria associated 1)
- MEF2D (myocyte enhancer factor 2D)
- ECH1 (enoyl-CoA hydratase 1)
- ADAM20 (ADAM metallopeptidase domain 20)
- CPA2 (carboxypeptidase A2)
- UBXN8 (UBX domain protein 8)
- SPATA7 (spermatogenesis associated 7)
- PMVK (phosphomevalonate kinase)
- PHF14 (PHD finger protein 14)
- RPH3A (rabphilin 3A)
- LIPT1 (lipoyltransferase 1)
- EXOG (exo/endonuclease G)
- CDK5 (cyclin dependent kinase 5)
- SLC35A5 (solute carrier family 35 member A5)
- NXT2 (nuclear transport factor 2 like export factor 2)
- MDM2 (MDM2 proto-oncogene)
- DMAC2L (distal membrane arm assembly component 2 like)
- MAP1LC3B (microtubule associated protein 1 light chain 3 beta)
- PHF8 (PHD finger protein 8)
- ZSCAN32 (zinc finger and SCAN domain containing 32)
- ALOX12 (arachidonate 12-lipoxygenase, 12S type)
- ARHGEF9 (Cdc42 guanine nucleotide exchange factor 9)
- ZNF12 (zinc finger protein 12)
- SLC26A2 (solute carrier family 26 member 2)
- TBL1X (transducin beta like 1 X-linked)
- KCNJ3 (potassium inwardly rectifying channel subfamily J member 3)
- TBKBP1 (TBK1 binding protein 1)
- GLRB (glycine receptor beta)
- SCRN3 (secernin 3)
- LRRC8D (leucine rich repeat containing 8 VRAC subunit D)
- IQSEC2 (IQ motif and Sec7 domain ArfGEF 2)
- AFG2B (AAA ATPase AFG2B)
- F8 (coagulation factor VIII)
- GPR63 (G protein-coupled receptor 63)
- VASH1 (vasohibin 1)
- RORA (RAR related orphan receptor A)
- NSG1 (neuronal vesicle trafficking associated 1)
- PRF1 (perforin 1)
- PRKAR2B (protein kinase cAMP-dependent type II regulatory subunit beta)
- DMTF1 (cyclin D binding myb like transcription factor 1)
- TM2D3 (TM2 domain containing 3)
- ZBTB6 (zinc finger and BTB domain containing 6)
- FER (FER tyrosine kinase)
- SULF1 (sulfatase 1)
- NUP42 (nucleoporin 42)
- LOC257152
- GRAP (GRB2 related adaptor protein)
- SRPRB (SRP receptor subunit beta)
- NOL10 (nucleolar protein 10)
- HSD17B10 (hydroxysteroid 17-beta dehydrogenase 10)
- SRPK2 (SRSF protein kinase 2)
- USP27X (ubiquitin specific peptidase 27 X-linked)
- PRKAB1 (protein kinase AMP-activated non-catalytic subunit beta 1)
- ABCA3 (ATP binding cassette subfamily A member 3)
- SLC12A9 (solute carrier family 12 member 9)
- VAMP7 (vesicle associated membrane protein 7)
- MOCS3 (molybdenum cofactor synthesis 3)
- MTCP1 (mature T cell proliferation 1)
- ISCU (iron-sulfur cluster assembly enzyme)
- FNBP1 (formin binding protein 1)
- HYMAI (hydatidiform mole associated and imprinted)
- TAF12 (TATA-box binding protein associated factor 12)
- AFF4 (ALF transcription elongation factor 4)
- SSR4 (signal sequence receptor subunit 4)
- SPAG16 (sperm associated antigen 16)
- KLK15 (kallikrein related peptidase 15)
